# ZNF683 (zinc finger protein 683)

Organism: Homo sapiens
Source: ChEA3 tissue library, liver
Content: genes co-expressed with the factor in samples of this tissue

Co-expressed genes (300):
FUNDC2P2, DAZL, RP11-167P22.5, RPL12P45, MTCO2P6, VN1R10P, MARK2P11, RP11-510I21.1, RP11-341D18.2, RP11-776K3.1, ZNF90P2, RFC3P1, ENTHD1, RP11-517A5.6, RP11-744O11.2, MTATP6P14, RP11-665E10.5, RP11-332G1.1, CALHM4, RP11-416K24.1, GEMIN2P2, DDX43P2, RPL22P22, KYNUP1, BSPH1,
CTC-830E23.1, SLC9B1P2, OR4D9, DDX11L10, RP1-321E8.4, VN2R3P, RP11-566K19.9, CD40LG, IZUMO3, KCTD9P6, HEATR9, ZNF101P1, MSNP1, RPS7P2, CTD-2014B16.1, FBXO40, WDR87, DDX11L16, SIRPB3P, FO538757.2, OR1N2, RP11-681L4.2, RP11-178A10.3, DDX11L9, RP11-561O4.1,
RP11-312B18.1, TRIM49B, C2orf66, SCGB2B3P, CABP5, NMD3P2, TRBV2, HDAC1P2, RPL35AP12, RPS6P12, RP11-69M1.1, NPM1P10, VN1R7P, RP11-68D16.1, GALNTL5, TRBV6-6, TRBV19, HNRNPA1P52, OR7E36P, WDR95P, SIAH3, FCRL1, FCRL4, S100A7P3, SLC25A31,
PPBPP1, DAPP1, BX682235.1, ADAM29, MRPL42P2, OR5AP2, RP1-142F18.2, RP11-421N10.1, OR10AK1P, LARP1BP3, ATP13A5, RRM2P4, DEFB136, ARF1P1, SPANXN2, OR4A2P, KRTAP25-1, RP4-667H12.4, OR4D11, OR5D13, VN1R6P, NR1H5P, RP11-758I14.2, RP11-196G18.1, DEFB125,
OR5AR1, RP1-172N19.4, IFNA14, CTA-326K9.1, OR9R1P, TSEN2P1, RPL32P14, ZNF734P, OR10T1P, RP11-44N12.4, RP11-296C13.1, REG1CP, RP11-1K3.1, RP11-55C6.1, TRBV8-1, RP11-543F8.3, RP11-536P16.4, RP11-60C6.6, OR2B4P, OR5BL1P, AC112220.2, ZNF92P2, RP11-185H22.1, RP11-571E6.1, KRTAP19-7,
CDX4, RP11-344G13.2, GNPATP, RP6-60B16.1, RP4-717M23.2, OR10K1, RP11-68D16.2, SETP16, CTB-161J7.2, RP1-107N3.1, CTD-2011G17.1, ZNF479, OR7G2, MTCO2P4, CRYGA, RP11-14N4.1, ICE2P2, RP11-1003J3.1, RP5-1158E12.2, RP11-454P7.1, RP11-25C15.1, RP11-10A7.1, VN1R8P, TRAPPC2P2, RP11-746P2.6,
ZNF847P, MRPL15P1, RP11-345K9.3, RP11-10F11.2, OR4F14P, CDKL4, RP11-28O3.1, MRPS18BP2, NIFKP8, TRAV11, RP1-302D9.5, RP11-158C21.2, CETN4P, PPP1R10P1, GRK7, RFPL4AP5, LRRC34P1, BRD7P1, KB-1562D12.3, LYPLA1P2, RP11-1008M1.1, MRPS33P3, DUSP12P1, STATH, RP1-298M8.1,
RP11-536P16.8, THAP12P6, OR2AQ1P, OR8A2P, OR5D3, RP11-530I17.2, ZNF33CP, RP11-38O14.5, HSPD1P15, RP11-170L9.1, RP11-822E23.3, RP11-432M8.3, RP13-75G22.1, RP11-665C14.1, CTC-535M15.1, RP11-29B11.5, CYCSP5, GABRA6, RP11-10F11.3, RPA2P2, AC092570.3, PSG6, TIMM17BP1, MORC1, RP11-307N16.7,
RP11-511P7.4, YR211F11.2, TEX28, CTD-2336H13.1, RP11-492D6.3, OR4D6, RP11-37J13.1, RP11-216M21.9, RP11-313H3.1, AHCYP5, PRELID3BP6, FTH1P6, RP11-678G14.6, RP11-114G11.3, RFX4, MOXD2P, RP11-420H19.1, OR6P1, ABC12-47043100G14.2, OR3D1P, P2RY10BP, RP11-218D6.3, ASNSP6, DDX11L1, CTD-2020P22.1,
PRMT8, AC011999.1, RP11-701B6.1, SYF2P1, FAM47DP, PCP2, RP11-368M16.3, CRYGC, RP6-127F18.2, FAM81B, CNN2P12, TP53TG3F, RP11-554D14.5, TRIM60P13, RP11-45J1.1, SSX8P, MTCO1P6, RP11-763B22.11, AC152010.1, IQCJ, OTOP1, RP11-485O14.1, AMMECR1LP1, HPRT1P2, OR7E115P,
SLC35D3, RP3-416J7.1, RP5-891H21.1, LL0XNC01-221F2.2, NF1P5, AC133551.1, RP11-680E19.2, RP11-484D4.3, MTND5P33, TRAV4, TLK1, CTD-2200P10.1, CTD-2342I9.1, AC009313.2, RP11-72I8.2, PA2G4P2, TRIM43CP, OR1A2, TAS2R2, BANK1, PSMC1P11, FREM3, RP11-344N17.9, RP11-807E13.2, CTAGE16P,
SLC25A20P1, OR13D1, RP11-119H12.3, LAT, SCGB1C1, MTND4P34, EFHC2, RP4-801G22.3, GCNT1P5, RP11-65E10.1, OR7E37P, RP11-409C19.2, RP11-23B7.4, RP11-304C12.4, SULT6B1, ARF4P3, PCNAP1, GLT6D1, RP11-7G12.1, CHORDC2P, RP11-499P1.1, RAB28P4, RP11-93L14.1, RPL23AP77, RP11-360K13.2
